hsa-miR-190b-3p
Homo sapiens, DIANA-TarBase v9

Targets supported by HITS-CLIP (3):
ATP6V0A1, SLC16A12, SMC5
